HIST1H2AK
Homo sapiens, miEAA, miRTarBase mature

microRNAs (4):
hsa-miR-34a-5p, hsa-miR-4776-5p, hsa-miR-4535, hsa-miR-202-3p
